Set: cell morphogenesis involved in neuron differentiation
Species: Homo sapiens
Database: Harmonizome dataset GO Biological Process Annotations
Description: The process in which the structures of a neuron are generated and organized. This process occurs while the initially relatively unspecialized cell is acquiring the specialized features of a neuron. (Gene Ontology, GO_0048667)
Link: http://amigo.geneontology.org/amigo/term/GO:0048667
Set type: biological process
Association: gene-biological process associations from curated gene annotations
Measurement: association by literature curation

Genes (10):
CABP4 GRK1 HES1 MEF2C RAC1 RB1 SLC1A3 SLITRK6 SPR WDPCP
